GO0006749 glutathione metabolic process
Mus musculus, miEAA, miRWalk GO mature

microRNAs (6):
- mmu-miR-124-3p
- mmu-miR-136-5p
- mmu-miR-26a-5p
- mmu-miR-340-5p
- mmu-miR-9-5p
- mmu-miR-96-5p
